Disease: pyruvate dehydrogenase E1-beta deficiency
Species: Homo sapiens
Database: GenCC gene-disease validity submissions
Identifier: MONDO:0013580

Genes (1):
- PDHB (pyruvate dehydrogenase E1 subunit beta): moderate (autosomal recessive, Ambry Genetics); strong (autosomal recessive, Genomics England PanelApp); strong (autosomal recessive, Labcorp Genetics (formerly Invitae)) PMID:18164639 PMID:19924563; supportive (autosomal recessive, Orphanet) PMID:15138885; 2 more
